Organism: Homo sapiens
Source: Harmonizome dataset GO Biological Process Annotations 2023
Set type: biological process
Association: gene-biological process associations from curated gene annotations
Measurement: association by literature curation

Genes (51):
NIT2, KGD4, PHYH, GCLC, SLC19A1, ALDH18A1, MDH1B, ME2, SLC25A32, FPGS, SDHAF3, NAGS, D2HGDH, DHFR, L2HGDH, GGT1, MTHFS, AADAT, GOT2, PCK1, OGDHL, IDH1, GLUD2, ASS1, ADHFE1,
ME3, MTHFD2, MDH2, ALDH5A1, GPT2, MTHFD2L, ACLY, ME1, IDH2, FH, ACOT4, GCLM, SHMT1, DGLUCY, DHFR2, HAAO, MTRR, SDHA, DLST, GOT1, SHMT2, SLC46A1, ACOT8, TAT, OGDH,
MDH1

Set: dicarboxylic acid metabolic process
The chemical reactions and pathways involving dicarboxylic acids, any organic acid containing two carboxyl (COOH) groups or anions (COO-). (Gene Ontology, GO_0043648)
Link: http://amigo.geneontology.org/amigo/term/GO_0043648
